Organism: Mus musculus
Source: TransmiR v3, ChIP-seq

Level 1: binding at a predicted promoter (14):
- mmu-mir-6236
- mmu-mir-101c
- mmu-mir-8115
- mmu-mir-23b
- mmu-mir-339
- mmu-mir-695
- mmu-mir-27b
- mmu-mir-12188
- mmu-mir-1893
- mmu-mir-1970c
- mmu-mir-24-1
- mmu-mir-1970b
- mmu-mir-7065
- mmu-mir-6929

Level 2: binding at a promoter supported by high-throughput data (23):
mmu-mir-1930, mmu-mir-3066, mmu-mir-3077, mmu-mir-3091, mmu-mir-3094, mmu-mir-324, mmu-mir-3473d, mmu-mir-423, mmu-mir-6898, mmu-mir-6900, mmu-mir-6905, mmu-mir-6907, mmu-mir-6966, mmu-mir-697, mmu-mir-6984, mmu-mir-7068, mmu-mir-7069, mmu-mir-709, mmu-mir-7237, mmu-mir-7648, mmu-mir-7654, mmu-mir-7670, mmu-mir-7674

Transcription factor: Kat8 (K(lysine) acetyltransferase 8)
